Organism: Schizosaccharomyces pombe
Source: Gene Ontology annotations
Aspect: cellular component
Evidence codes: IBA biological aspect of ancestor; IDA direct assay; IEA electronic annotation; IPI physical interaction

Genes annotated directly (2):
- acp1 (F-actin-capping protein alpha subunit): part of, IDA PMID:15743909; IDA PMID:16866873; IPI PMID:16866873; IEA; 1 more
- acp2 (F-actin-capping protein beta subunit acp2): part of, IDA PMID:15743909; IDA PMID:16866873; IPI PMID:16866873; IEA; 1 more

GO term: F-actin capping protein complex
A heterodimer consisting of alpha and beta subunits that binds to and caps the barbed ends of actin filaments, thereby regulating the polymerization of actin monomers but not severing actin filaments.
Identifier: GO:0008290
Parent terms: is a protein-containing complex; part of actin cytoskeleton
